FBXO22
Homo sapiens, Harmonizome dataset Pathway Commons Protein-Protein Interactions

F-box protein 22. This gene encodes a member of the F-box protein family which is characterized by an approximately 40 amino acid motif, the F-box. The F-box proteins constitute one of the four subunits of the ubiquitin protein ligase complex called SCFs (SKP1-cullin-F-box), which function in phosphorylation-dependent ubiquitination. The F-box proteins are divided into 3 classes: Fbws containing WD-40 domains, Fbls containing leucine-rich repeats, and Fbxs containing either different protein-protein interaction modules or no recognizable motifs. The protein encoded by this gene belongs to the Fbxs class and, as a transcriptional target of the tumor protein p53, is thought to be involved in degradation of specific proteins in response to p53 induction. Alternative splicing results in multiple transcript variants. [provided by RefSeq, Dec 2010] (NCBI Entrez Gene Database, 26263)

Link: http://www.ncbi.nlm.nih.gov/gene/26263
Set type: interacting protein
Association: protein-protein associations from low-throughput or high-throughput protein-protein interaction data
Measurement: association by data aggregation

Genes (464):
LARP4B, UCHL3, CKAP4, DYNLL1, RPS29, CSNK2A1, GCN1, SPTBN1, RPS6KA4, KLHL13, HSPA4, ARFGEF2, RPS11, RPS14, COPS4, TPR, BTBD2, SYNCRIP, TUBB4B, RPL6, PSMB4, YBX1, HMGB1, SF3B1, RPS2,
CCT4, NUMA1, EIF3H, AP2A1, RPN2, DSG1, SURF4, RPL8, SF3B4, HNRNPA2B1, RPL17, HSP90AA1, PRKCSH, EXOSC10, SIK2, CSE1L, TGM3, KPNB1, MYH9, PDPK1, AURKB, LAMB2, HNRNPA3, KLHL22, TRIM28,
AURKA, IARS1, RPLP1, RPS21, KCTD3, PRKACA, KRT4, MYL6, SPTAN1, KTN1, DNAJC13, RPL22, COPB2, SERBP1, RPN1, ULK3, GSK3B, ASAH1, RPS5, RPS25, TNK2, TNIK, SKP2, GEMIN4, KRT7,
PRDX1, SQSTM1, HNRNPC, PPIA, DLAT, PRKAB2, KRT17, PABPC4, RPS26, RPS18, ZYG11B, KRT80, NOP2, CUL2, LRRC14, GPRC5A, MELK, DDX21, RPLP0, KRT16, RPS12, RPL10, PSMA2, ELOC, RPL37A,
DSC1, PSMD12, CCT6A, COPE, DHX15, GOLGB1, SRPK1, YWHAE, HSPA5, BCAP31, IDS, IGF2BP1, PDIA4, RPL13, ANXA1, EIF3I, HSPA1B, RPS16, ALDH3A2, KRT19, MAPK8, XPO1, PRKAB1, EEF1D, YWHAG,
TBKBP1, TCP1, RBBP7, AP2M1, PABPC1, ABCD3, HNRNPF, SGPL1, TBK1, PRKAA2, SFPQ, PPL, CALR, KRT10, KRT9, SF3A1, PSMC1, GAK, HSPB1, RPL31, GYS1, NAP1L1, EEF2, SF3B2, RUVBL1,
EWSR1, RAN, HNRNPL, FLNB, RPL7A, HACD3, MDN1, H4C6, RPS23, ATP5F1B, HNRNPH1, PTK2B, LRR1, CUL3, KRT1, KRT13, DARS1, SRP14, EIF4G1, DDB1, ALB, STK3, NUCLEOLIN, PKM, IKBKE,
HNRNPU, GANAB, DHX9, RANBP2, PSMA6, COPS8, DYNC1LI1, TANK, EZR, KLHL8, PSMD13, RPS10, AAK1, PSMC3, ELAVL1, CLTC, HRNR, PRKAG1, ECPAS, RRBP1, AZI2, KRT77, RARS1, KRT8, LARS1,
BMP2K, PRKAA1, RPS13, TMED9, MVP, PSMA7, GNL3, SIK3, KRT78, TOR1AIP2, SUB1, HSPD1, KLHL20, FAM120A, KLHL18, QARS, PSMA4, RPS20, HNRNPR, EIF3E, PSMD3, COPS7B, KLHL9, MAP3K11, LARP1,
AP2B1, CAMK1D, MAPK14, RPS7, RPL19, RPS28, FLG2, DCAF11, ATP5F1A, PRKDC, FBXO7, GSN, RPL27, RPS27, KRT5, RPL4, YWHAZ, GRWD1, RPL10A, COPS7A, TFG, TNPO1, COPS3, RPS6, ACACA,
SNRPD2, DYNC1H1, PSMC5, CHMP2A, RPS6KA3, KRT6B, CRBN, PSMD2, CUL4A, GPS1, RPL30, PKN1, ACTN4, RPL14, COPA, FUS, COPS6, EFTUD2, RPS3, HSP90AB1, YWHAQ, NSUN2, NAT10, AIMP1, RPL7,
RPSA, TUBA1B, NPM1, HSD17B4, RPL24, TMED2, GAPDH, CALCOCO2, CAMKK2, ANXA2, KARS1, CLPB, HSPH1, NUAK1, PRMT1, CDK3, EIF3L, PSMB1, CUL5, SNRNP200, ENO1, JUP, HSP90B1, RPL15, CCT3,
CAMK2G, DLST, HSPA8, HNRNPA1, KRT6A, EIF3B, KLHL42, SF3B3, DCD, CAMK2D, IQGAP1, RPL18, VCP, LYZ, PRPF8, DDA1, PRKCD, MAP1B, DCAF4, UBA52, RPL13A, RPS24, NQO2, RPL3, FLII,
ILF2, PSMD11, DSP, STK4, RPS4X, KRT18, SRP9, RPL35A, YBEY, POLR1A, TUBA1C, PRPF6, TMED10, FBXO44, DDX5, DCAF1, HDAC6, SPR, ANP32A, DDOST, STAU1, HNRNPK, RPL27A, STK10, TNK1,
RPS6KA1, RPL18A, PSMD1, FBXO17, IGF2BP3, HSPA9, MARK4, MLEC, PRKCA, FLNA, FEM1B, RPS3A, EIF3A, PIGK, HNRNPD, XRCC6, KRT2, MARS1, EEF1G, ACOX1, CCT7, RANGAP1, SNRPD3, DTL, BTBD1,
PSMC4, UBC, GEMIN5, NEDD8, EIF3G, CUL1, RPS9, HNRNPM, EIF3D, FBXW9, FBXO11, PRPF19, EPRS1, KLHL15, GTF2I, PRKAG2, CAT, DYNC1I2, PSMD4, S100A9, PSMC2, COPB1, STRAP, UPF1, PIM1,
SHKBP1, RACK1, DYNC1LI2, KRT15, ERCC8, PLEC, DDB2, EPPK1, S100A8, PSMC6, PHB1, MSH6, DDR1, RPS19, RUVBL2, IPO7, CCT2, TUBA4A, SYK, RPL11, TP53BP1, RPL5, COPS5, BTBD9, KRT14,
RPL23, RBX1, CUL4B, ARG1, RPS15A, RPS8, ATP2A2, CAPRIN1, NONO, PKN2, PUF60, DDX20, EIF3C, GSK3A, LIMA1, RPS6KA6, ILF3, RPL23A, LGALS3BP, CKS1B, MARK2, CHLSN, COPS2, FASN, MARK3,
KLHL24, SMC4, RPL12, POLR1C, AHNAK, TUBB, COPS9, AIMP2, FER, CAD, MRE11, SKP1, ALYREF, CAVIN1
